N-(2-oxo-2H-chromen-3-yl)acetamide
Homo sapiens, Probes & Drugs

Targets (7):
- ALDH1A1 (aldehyde dehydrogenase 1 family member A1): biochemical pActivity 4.75
- HSD17B10 (hydroxysteroid 17-beta dehydrogenase 10): biochemical pActivity 4.9
- CYP1A2 (cytochrome P450 family 1 subfamily A member 2): biochemical pActivity 6.7
- HPGD (15-hydroxyprostaglandin dehydrogenase): biochemical pActivity 4.8
- MAOA (monoamine oxidase A): biochemical pActivity 4.41
- LMNA (lamin A/C): biochemical pActivity 4.9
- KDM4E (lysine demethylase 4E): biochemical pActivity 4.85
